# diadenosine tetraphosphate biosynthetic process

Organism: Homo sapiens
Source: Gene Ontology annotations
Aspect: biological process
Evidence codes: IBA biological aspect of ancestor; IDA direct assay; IEA electronic annotation; IGI genetic interaction

The chemical reactions and pathways resulting in the formation of diadenosine tetraphosphate, a derivative of the nucleoside adenosine with four phosphate groups attached.

Genes annotated directly (2):
- GARS1 (glycyl-tRNA synthetase 1): involved in, IDA PMID:19710017
- KARS1 (lysyl-tRNA synthetase 1): involved in, IGI with UniProtKB:Q5XIM7 PMID:19524539; IDA PMID:23159739; IBA; IEA

Identifier: GO:0015966
Synonyms: diadenosine tetraphosphate anabolism; diadenosine tetraphosphate biosynthesis; diadenosine tetraphosphate formation; diadenosine tetraphosphate synthesis
Parent terms: is a diadenosine polyphosphate biosynthetic process
